GO term: extracellular transport
Species: Drosophila melanogaster
Database: Gene Ontology annotations
Description: The transport of substances that occurs outside cells.
Identifier: GO:0006858
Parent terms: is a transport
Child terms with annotated genes: epithelial cilium movement involved in extracellular fluid movement (1)
Aspect: biological process
Evidence codes: IMP mutant phenotype

Genes annotated directly (1):
- Cow (Carrier of Wingless): involved in, IMP PMID:25360738

Further genes annotated to more specific terms (1):
Ccdc39
